Organism: Xenopus tropicalis
Source: Gene Ontology annotations
Aspect: biological process
Evidence codes: IBA biological aspect of ancestor

Genes annotated directly: involved in, IBA (5):
ccnd1, ccndx, ccne1, ccne2, ripply2

Further genes annotated to more specific terms (1):
- mtbp (MDM2 binding protein)

GO term: positive regulation of G1/S transition of mitotic cell cycle
Any signaling pathway that increases or activates a cell cycle cyclin-dependent protein kinase to modulate the switch from G1 phase to S phase of the mitotic cell cycle.
Identifier: GO:1900087
Synonyms: up regulation of G1/S transition of mitotic cell cycle; up-regulation of G1/S transition of mitotic cell cycle; upregulation of G1/S transition of mitotic cell cycle
Parent terms: is a positive regulation of mitotic cell cycle phase transition; is a positive regulation of cell cycle G1/S phase transition; is a regulation of G1/S transition of mitotic cell cycle
Regulates: positively regulates G1/S transition of mitotic cell cycle
Child terms with annotated genes: traversing start control point of mitotic cell cycle (1)
